# membrane bending activity

Organism: Mus musculus
Source: Gene Ontology annotations
Aspect: molecular function
Evidence codes: IEA electronic annotation; ISO sequence orthology; ISS sequence or structural similarity

The activity of bending or deforming a membrane. This activity can occur by multiple mechanisms including the insertion amphipathic domains into one or both leaflets.

Genes annotated directly (3):
- Chmp3 (charged multivesicular body protein 3): enables, IEA; ISO
- Chmp2a (charged multivesicular body protein 2A): enables, IEA; ISO
- Opa1 (OPA1, mitochondrial dynamin like GTPase): enables, ISS; IEA; ISO

Identifier: GO:0180020
Parent terms: is a molecular_function
